Matrix metalloproteinase-2 (MMP-2)
Therapeutic Target Database, successful target

Gene: MMP2
Synonyms: TBE-1; Matrix metalloproteinase 2; CLG4A; 72 kDa type IV collagenase; 72 kDa gelatinase
Class: Peptidase
EC number: EC 3.4.24.24
Function: As well as degrading extracellular matrix proteins, can also act on several nonmatrix proteins such as big endothelial 1 and beta-type CGRP promoting vasoconstriction. Also cleaves KISS at a Gly-|-Leu bond. Appears to have a role in myocardial cell death pathways. Contributes to myocardial oxidative stress by regulating the activity of GSK3beta. Cleaves GSK3beta in vitro. Involved in the formation of the fibrovascular tissues in association with MMP14. Ubiquitinous metalloproteinase that is involved in diverse functions such as remodeling of the vasculature, angiogenesis, tissue repair, tumor invasion, inflammation, and atherosclerotic plaque rupture.

Drugs by highest clinical status
Approved: Prinomastat (inhibitor)
Phase 3: Marimastat (inhibitor); Epigallocatechin gallate (inhibitor)
Phase 1: Metastat (inhibitor); Neovastat (inhibitor)
Patented: PMID29130358-Compound-Figure16(9b) (inhibitor); PMID29130358-Compound-SB-3CT (inhibitor); PMID29130358-Compound-Figure16(9a) (inhibitor); PMID29130358-Compound-Figure18(14) (inhibitor); PMID29130358-Compound-Figure13(4) (inhibitor); PMID29130358-Compound-Figure16(9c) (inhibitor); PMID29130358-Compound-LonimacranthoideVII (inhibitor); PMID29130358-Compound-Figure11(3) (inhibitor); PMID29130358-Compound-Figure10(2a) (inhibitor); PMID29130358-Compound-Figure18(14a) (inhibitor)
Discontinued in Phase 3: Tanomastat (inhibitor); BMS 275291 (inhibitor)
Discontinued in Phase 2: Galarubicin (inhibitor); RS-130830 (inhibitor); GM6001 (inhibitor)
Preclinical: RO-26-2853 (inhibitor)
Terminated: CDP-845 (modulator); L-696418 (inhibitor); BB-3644 (inhibitor); BB-1101 (inhibitor); SC-44463 (inhibitor)
Investigative: Lithospermic acid (inhibitor); SC-74020 (inhibitor); Clinopodic acid C (inhibitor); Cis-2-aminocyclohexylcarbamoylphosphonic acid (inhibitor); Methotrexate gamma-L-proline-hydroxamic acid (inhibitor); PD-169469 (inhibitor); 4-(4-(dec-1-ynyl)phenyl)-4-oxobutanoic acid (inhibitor); 5-(4-Phenoxy-phenyl)-pyrimidine-2,4,6-trione (inhibitor); Methotrexate gamma-hydroxamic acid (inhibitor); 2-(4'-chloro-biphenyl-4-sulfonyl)-pentanoic acid (inhibitor); PNU-107859 (inhibitor); 5-Hexyl-5-phenyl-pyrimidine-2,4,6-trione (inhibitor); 5-Biphenyl-4-yl-5-hexyl-pyrimidine-2,4,6-trione (inhibitor); Roche 28-2653 (inhibitor); Folate gamma-L-proline-hydroxamic acid (inhibitor); N-hydroxy-3-(2-oxo-2H-chromen-3-yl)propanamide (inhibitor); N-hydroxy-3-(6-methoxy-2-oxo-2H-chromen-3-yl) (inhibitor); 3-(4-Phenylethynylbenzoyl)nonanoic acid (inhibitor); Folate gamma-hydroxamic acid (inhibitor); 5-Biphenyl-4-yl-5-ethyl-pyrimidine-2,4,6-trione (inhibitor); (+/-)5-(biphenyl-4-yl)-3-hydroxypentanoic acid (inhibitor); 3-(4-(2-phenylethynyl)benzoyl)pentanoic acid (inhibitor); UK-356618 (inhibitor); Ro-37-9790 (inhibitor); 2-(Biphenyl-4-ylsulfonyl)N-hydroxybenzamide (inhibitor); [2-(Biphenyl-4-sulfonyl)phenyl]acetic Acid (inhibitor); N-Hydroxy-2-(4-phenoxy-benzenesulfonyl)benzamide (inhibitor); SR-973 (inhibitor); IK-862 (inhibitor); MMI270 (inhibitor)
